# Rothmund-Thomson syndrome

Organism: Saccharomyces cerevisiae S288C
Source: Alliance of Genome Resources disease annotations
Evidence codes: IEA electronic annotation; IMP mutant phenotype; ISS sequence or structural similarity

A skin disease characterized by poikiloderma, congenital bone defects, and an increased risk of osteosarcoma in childhood and skin cancer later in life that has material basis in homozygous or compound heterozygous mutation in the DNA helicase gene RECQL4 on chromosome 8q24.

Associated genes (2):
- APC1 (anaphase promoting complex subunit 1): implicated via orthology, IEA based on ANAPC1 (Hsa)
- HRQ1 (ATP-dependent 3'-5' DNA helicase): implicated, IMP PMID:28334827; ISS based on RECQL4 (Hsa) PMID:28334827

Identifier: DOID:2732
Synonyms: congenital poikiloderma; poikiloderma congenitale; poikiloderma congenitale of Rothmund-Thomson; poikiloderma congenitales; poikiloderma of Rothmund Thomson; Rothmund-Thomson poikiloderma
Parent terms: is a syndrome; is a Skin Abnormalities; is a Infant, Newborn, Diseases; is a Genetic Skin Diseases; is a DNA Repair-Deficiency Disorders
Child terms with annotated genes: rapadilino syndrome (1)
